Organism: Mus musculus
Source: miEAA, GO Annotations indirect mature

microRNAs (16):
mmu-miR-1192, mmu-miR-141-3p, mmu-miR-145a-5p, mmu-miR-199a-5p, mmu-miR-200a-3p, mmu-miR-200c-3p, mmu-miR-2136, mmu-miR-23a-3p, mmu-miR-23b-3p, mmu-miR-31-5p, mmu-miR-335-3p, mmu-miR-466d-5p, mmu-miR-466i-5p, mmu-miR-466k, mmu-miR-466l-5p, mmu-miR-495-3p

microRNA set: negative regulation of epithelial to mesenchymal transition involved in endocardial cushion formation (GO:1905006)
